Disease: Neonatal Hyperbilirubinemia
Species: Rattus norvegicus
Database: Rat Genome Database disease ontology annotations
Description: Accumulation of BILIRUBIN, a breakdown product of HEME PROTEINS, in the BLOOD during the first weeks of life. This may lead to NEONATAL JAUNDICE. The excess bilirubin may exist in the unconjugated (indirect) or the conjugated (direct) form. The condition may be self-limiting (PHYSIOLOGICAL NEONATAL JAUNDICE) or pathological with toxic levels of bilirubin.
Identifier: DOID:9002532
Synonyms: During Infancies, Hyperbilirubinemia; Hyperbilirubinemia During Infancy; Neonatal Direct Hyperbilirubinemia; Neonatal Indirect Hyperbilirubinemia
Parent terms: is a bilirubin metabolic disorder; is a Infant, Newborn, Diseases
Child terms with annotated genes: neonatal jaundice (7); Hyperbilirubinemia, Transient Familial Neonatal (1)
Evidence codes: IMP mutant phenotype; ISO sequence orthology

Genes annotated directly (15):
- Ap5z1 (adaptor related protein complex 5 subunit zeta 1): ISO from ClinVar PMID:25741868
- Ezh1 (enhancer of zeste 1 polycomb repressive complex 2 subunit): ISO from ClinVar PMID:25741868
- Fancb (FA complementation group B): ISO from ClinVar PMID:28492532
- G6pd (glucose-6-phosphate dehydrogenase): ISO PMID:25092943
- Gaa (alpha glucosidase): ISO from ClinVar PMID:25741868
- Hmox1 (heme oxygenase 1): IMP PMID:19646271
- Ikbkb (inhibitor of nuclear factor kappa B kinase subunit beta): ISO from CTD PMID:28167773
- Ncor1 (nuclear receptor co-repressor 1): ISO from CTD PMID:28167773
- Nsd1 (nuclear receptor binding SET domain protein 1): ISO from ClinVar
- Pprc1 (PPARG related coactivator 1): ISO from ClinVar PMID:25741868
- Raf1 (Raf-1 proto-oncogene, serine/threonine kinase): ISO from ClinVar PMID:24033266
- Rnu6atac (RNA, U6atac small nuclear): ISO from ClinVar PMID:25741868
- Sptb (spectrin, beta, erythrocytic): ISO from ClinVar PMID:25741868
- Tbx19 (T-box transcription factor 19): ISO from ClinVar
- Ugt1a1 (UDP glucuronosyltransferase family 1 member A1): ISO from CTD PMID:28167773 | susceptibility, ISO PMID:21592495

Further genes annotated to more specific terms (6):
- Slco1a4 (solute carrier organic anion transporter family, member 1a4)
- Abcc2 (ATP binding cassette subfamily C member 2)
- Slco1a1 (solute carrier organic anion transporter family, member 1a1)
- Rdx (radixin)
- Nr1i2 (nuclear receptor subfamily 1, group I, member 2)
- Abcc3 (ATP binding cassette subfamily C member 3)
